Organism: Rattus norvegicus
Source: Rat Genome Database disease ontology annotations
Evidence codes: ISO sequence orthology

Genes annotated directly (1):
- Cers1 (ceramide synthase 1): ISO from OMIM

Disease: progressive myoclonus epilepsy 8
A progressive myoclonus epilepsy characterized by childhood to adolescent-onset of action myoclonus, generalized tonic-clonic seizures, and slowly progressive, moderate to severe cognitive impairment that has material basis in homozygous or compound heterozygous mutation in CERS1 on chromosome 19p13.11.
Identifier: DOID:0111451
Synonyms: EMP8; EPM8; PME type 8; progressive myoclonic epilepsy 8; progressive myoclonic epilepsy due to CERS1 deficiency; progressive myoclonic epilepsy type 8
Parent terms: is a autosomal recessive disease; is a progressive myoclonus epilepsy
